Organism: Homo sapiens
Source: Harmonizome dataset GeneRIF Biological Term Annotations
Set type: biological term
Association: gene-biological term associations from literature-supported statements describing functions of genes
Measurement: association by literature curation

Genes (12):
GATA6, POU5F1, GJA1, RBM20, NKX2-6, NKX2-5, KLF4, HAND2, GATA4, SMARCD3, SOX2, SMN2

Set: cardiogenesis
The developmental process pertaining to the initial formation of the heart from unspecified parts. This process begins with the specific processes that contribute to the appearance of the heart field and the arrival of cardiac neural crest to the heart region. The process ends when the structural rudiment is recognizable. (Gene Ontology, GO_0060914)
